amino acid transmembrane transport
Gallus gallus, Gene Ontology annotations

The process in which an amino acid is transported across a membrane.

Identifier: GO:0003333
Synonyms: amino acid membrane transport
Parent terms: is a amino acid transport; is a transmembrane transport
Child terms with annotated genes: aspartate transmembrane transport (10); amino acid transmembrane export from vacuole (2); vacuolar amino acid transmembrane transport (1); proline transmembrane transport (4); D-alanine transmembrane transport (1); D-serine transmembrane transport (1); amino acid import across plasma membrane (24); serine import into mitochondrion (2); L-alpha-amino acid transmembrane transport (41); glycine import into mitochondrion (1); basic amino acid transmembrane transport (11)
Aspect: biological process
Evidence codes: IBA biological aspect of ancestor; IEA electronic annotation

Genes annotated directly (3):
- SLC6A11 (solute carrier family 6 member 11): involved in, IEA
- SLC7A5 (solute carrier family 7 member 5): involved in, IBA; IEA
- SLC6A1 (solute carrier family 6 member 1): involved in, IEA

Genes annotated directly: involved in, IBA (15):
CGTL, LOC421965, SLC36A4, SLC38A1, SLC38A10, SLC38A11, SLC38A2, SLC38A4, SLC38A6, SLC38A8, SLC7A11, SLC7A13, SLC7A6, SLC7A7, SLC7A9

Further genes annotated to more specific terms (42):
- SLC1A2 (solute carrier family 1 member 2)
- SFXN2 (sideroflexin 2)
- MFSD12 (major facilitator superfamily domain containing 12)
- SLC3A1 (solute carrier family 3 member 1)
- SLC6A13 (solute carrier family 6 member 13)
- SLC7A1 (solute carrier family 7 member 1)
- SLC22A4 (solute carrier family 22 member 4)
- SLC25A12 (solute carrier family 25 member 12)
- SLC43A2 (solute carrier family 43 member 2)
- SLC1A6 (solute carrier family 1 (high affinity aspartate/glutamate transporter), member 6)
- SLC7A3 (solute carrier family 7 member 3)
- TTYH3 (tweety family member 3)
- SLC1A4 (solute carrier family 1 member 4)
- LRRC8D (leucine rich repeat containing 8 family member D)
- TMEM27 (transmembrane protein 27)
- SLC7A4 (solute carrier family 7 member 4)
- SLC25A22 (solute carrier family 25 member 22)
- SFXN3 (sideroflexin 3)
- LRRC8A (leucine rich repeat containing 8 VRAC subunit A)
- LOC107056693 (uncharacterized LOC107056693)
- SLC25A29 (solute carrier family 25 member 29)
- SLC25A38 (solute carrier family 25 member 38)
- SLC7A10 (solute carrier family 7 member 10)
- SLC6A20 (solute carrier family 6 member 20)
- PQLC2L (PQ loop repeat containing 2 like)
- SLC25A26 (solute carrier family 25 member 26)
- LOC100859837 (sodium-dependent proline transporter-like)
- SLC6A14 (solute carrier family 6 member 14)
- SLC6A9 (solute carrier family 6 member 9)
- SLC7A2 (solute carrier family 7 member 2)
- SLC15A4 (solute carrier family 15 member 4)
- ARL6IP5 (ADP ribosylation factor like GTPase 6 interacting protein 5)
- SLC17A8 (solute carrier family 17 member 8)
- SLC1A7 (solute carrier family 1 member 7)
- SLC1A3 (solute carrier family 1 member 3)
- CTNS (cystinosin, lysosomal cystine transporter)
- SLC1A1 (solute carrier family 1 member 1)
- SLC6A6 (solute carrier family 6 member 6)
- SLC6A19 (solute carrier family 6 member 19)
- LACAAT2L (low affinity cationic amino acid transporter 2-like)
- LOC428322 (excitatory amino acid transporter 5-like)
- PQLC2 (PQ loop repeat containing 2)
